Disease: immunodeficiency 47
Species: Danio rerio
Database: Alliance of Genome Resources disease annotations
Description: A primary immunodeficiency disease characterized by liver dysfunction, recurrent bacterial infections, hypogammaglobulinemia, and defective glycosylation of serum proteins that has material basis in hemizygous mutation in the ATP6AP1 gene on chromosome Xq28.
Identifier: DOID:0112002
Synonyms: ATP6AP1-RELATED DISORDER; CDG2S; CDG IIs; CDGIIs; congenital disorder of glycosylation, type IIs; IMD47
Parent terms: is a congenital disorder of glycosylation type II; is a X-linked recessive disease; is a primary immunodeficiency disease
Evidence codes: IEA electronic annotation

Associated genes (2):
- atp6ap1a (ATPase H+ transporting accessory protein 1a): implicated via orthology, IEA based on ATP6AP1 (Hsa)
- atp6ap1b (ATPase H+ transporting accessory protein 1b): implicated via orthology, IEA based on ATP6AP1 (Hsa)
